# Decreased Mean Corpuscular Hemoglobin Concentration MP:0005642

Organism: Mus musculus
Source: Enrichr library MGI Mammalian Phenotype Level 4 2024
Set type: genes associated with a phenotype
Resource: http://www.informatics.jax.org/

Genes (114):
Serpinf1, Uck2, Lgmn, Ank1, Mmaa, Coq8b, Hnrnph1, Klk5, Chd1, Cyp19a1, Appl2, Adamts18, Tex2, Tpi1, Exd1, Kif20a, Pex6, Prf1, Prpf40a, Ttc39a, Selenbp1, Pfdn6, Wnt6, Mmp11, Rnf10,
Wee1, Trpc2, Pate4, Prkdc, Mospd1, Itga8, Gpr15, Ppp1r15b, Prkab1, Steap3, Rai14, Ddc, Crlf3, Usp32, Trf, Gprc5c, Pxk, Acy3, Rd3, Lpin2, Abca6, Ireb2, Tent5c, Rab11b, Atp11b,
Strn4, Pigc, Stx2, Med10, Slc29a3, Myo1c, Slc9a5, Baz1a, Nefh, Atp6v1b2, Tmem129, Tomm40, Atp6v0d1, Gcgr, Il2ra, Eps15, Gas7, Ecrg4, Abcb4, Exoc6, Spta1, Gnptg, Reg4, Rasa3, Gpi1,
Snx8, Tmcc2, Mkrn2, Eif2b5, Sepsecs, Ubn2, Zfp280d, Hprt1, Slc11a2, Cog6, Cpe, Relch, ZNF275, Prss8, Cp, Ap4e1, Tmprss6, Usp12, Tal1, Fech, Sparc, Pacsin2, Glyr1, Kitl, Myct1,
RHCE, Nhlh2, Olah, Supt4a, Abcg8, Retnlb, Iqcj, Prkag1, Ccdc66, Slc29a1, Rpsa, Tm9sf2, Nfkb1, Ppie
